# Methoxyflurane

Organism: Homo sapiens
Source: Enrichr library MAGMA Drugs and Diseases
Set type: genes mapped to variants associated with a trait
Resource: https://github.com/nybell/drugsets/tree/main/DATA/GENESETS

Genes (25):
- GABRP (gamma-aminobutyric acid type A receptor subunit pi)
- GABRD (gamma-aminobutyric acid type A receptor subunit delta)
- GABRA1 (gamma-aminobutyric acid type A receptor subunit alpha1)
- CYP3A4 (cytochrome P450 family 3 subfamily A member 4)
- GABRA5 (gamma-aminobutyric acid type A receptor subunit alpha5)
- GABRB1 (gamma-aminobutyric acid type A receptor subunit beta1)
- GLRA1 (glycine receptor alpha 1)
- GABRB2 (gamma-aminobutyric acid type A receptor subunit beta2)
- GABRE (gamma-aminobutyric acid type A receptor subunit epsilon)
- GABRA4 (gamma-aminobutyric acid type A receptor subunit alpha4)
- GABRG2 (gamma-aminobutyric acid type A receptor subunit gamma2)
- CACNA1S (calcium voltage-gated channel subunit alpha1 S)
- GABRG1 (gamma-aminobutyric acid type A receptor subunit gamma1)
- GABRQ (gamma-aminobutyric acid type A receptor subunit theta)
- GABRB3 (gamma-aminobutyric acid type A receptor subunit beta3)
- GRIA1 (glutamate ionotropic receptor AMPA type subunit 1)
- GABRA6 (gamma-aminobutyric acid type A receptor subunit alpha6)
- RYR1 (ryanodine receptor 1)
- GABRA3 (gamma-aminobutyric acid type A receptor subunit alpha3)
- KCNA1 (potassium voltage-gated channel subfamily A member 1)
- GLRB (glycine receptor beta)
- GABRG3 (gamma-aminobutyric acid type A receptor subunit gamma3)
- ATP2C1 (ATPase secretory pathway Ca2+ transporting 1)
- GABRA2 (gamma-aminobutyric acid type A receptor subunit alpha2)
- ATP5F1D (ATP synthase F1 subunit delta)
